# mismatched DNA binding

Organism: Xenopus tropicalis
Source: Gene Ontology annotations
Aspect: molecular function
Evidence codes: IBA biological aspect of ancestor; IEA electronic annotation

Binding to a double-stranded DNA region containing one or more mismatches.

Genes annotated directly (3):
- msh2 (mutS homolog 2): enables, IEA; IBA
- msh6 (mutS homolog 6): enables, IEA; IBA
- aptx (aprataxin): enables, IBA

Genes annotated directly: enables, IEA (7):
mlh1 mlh3 msh3 msh4 msh5 pms1 pms2

Further genes annotated to more specific terms (1):
- mutyh (mutY DNA glycosylase)

Identifier: GO:0030983
Synonyms: mispair binding; mispaired DNA binding
Parent terms: is a double-stranded DNA binding
Child terms with annotated genes: adenine/guanine mispair binding (1)
